microRNA set: regulation of peroxisome proliferator activated receptor signaling pathway (GO:0035358)
Species: Homo sapiens
Database: miEAA, GO Annotations indirect mature

microRNAs (64):
hsa-miR-1827, hsa-miR-6512-3p, hsa-miR-181b-5p, hsa-miR-4696, hsa-miR-221-3p, hsa-miR-216a-5p, hsa-miR-199b-5p, hsa-miR-22-3p, hsa-miR-29c-3p, hsa-miR-4768-3p, hsa-miR-200c-3p, hsa-miR-520c-3p, hsa-miR-6776-5p, hsa-miR-204-5p, hsa-miR-34a-5p, hsa-miR-126-3p, hsa-miR-302f, hsa-miR-181c-5p, hsa-miR-217-5p, hsa-miR-363-5p, hsa-miR-139-3p, hsa-miR-124-3p, hsa-miR-6756-5p, hsa-miR-215-5p, hsa-miR-4474-5p,
hsa-miR-192-5p, hsa-miR-373-3p, hsa-miR-449a, hsa-miR-23b-3p, hsa-miR-9-5p, hsa-miR-199a-5p, hsa-miR-6893-5p, hsa-miR-181a-5p, hsa-miR-543, hsa-miR-4483, hsa-miR-548at-5p, hsa-miR-4722-5p, hsa-miR-1293, hsa-miR-6501-3p, hsa-miR-92a-3p, hsa-let-7c-5p, hsa-miR-128-3p, hsa-miR-132-3p, hsa-miR-4432, hsa-miR-6849-3p, hsa-miR-665, hsa-miR-6745, hsa-miR-331-3p, hsa-miR-219b-3p, hsa-miR-6808-5p,
hsa-miR-34a-3p, hsa-miR-133b, hsa-miR-155-3p, hsa-miR-203a-3p, hsa-miR-451b, hsa-miR-6742-3p, hsa-miR-940, hsa-miR-142-5p, hsa-miR-155-5p, hsa-miR-6720-5p, hsa-miR-449b-5p, hsa-miR-138-5p, hsa-miR-6840-3p, hsa-miR-6766-5p
